# Diabetic Autonomic Neuropathy

Organism: Homo sapiens
Source: DisGeNET, curated associations
Class: Disease or Syndrome

Associated genes (14):
- CASP3 (caspase 3): score 0.30; CTD; 1 papers
- CAT (catalase): score 0.30; CTD; 1 papers
- CHRM2 (cholinergic receptor muscarinic 2): score 0.30; CTD; 1 papers
- GRM5 (glutamate metabotropic receptor 5): score 0.30; CTD; 1 papers
- HGF (hepatocyte growth factor): score 0.30; CTD; 1 papers
- INSR (insulin receptor): score 0.30; CTD; 1 papers
- LEPR (leptin receptor): score 0.30; CTD; 1 papers
- MME (membrane metalloendopeptidase): score 0.30; CTD; 1 papers
- MMP2 (matrix metallopeptidase 2): score 0.30; CTD; 1 papers
- MMP9 (matrix metallopeptidase 9): score 0.30; CTD; 1 papers
- NTF3 (neurotrophin 3): score 0.30; CTD; 1 papers
- SGK1 (serum/glucocorticoid regulated kinase 1): score 0.30; CTD; 1 papers
- TGFB1 (transforming growth factor beta 1): score 0.30; CTD; 1 papers
- TLR4 (toll like receptor 4): score 0.30; CTD; 1 papers

UMLS: C0271686
